Organism: Homo sapiens
Source: Enrichr library Rare Diseases AutoRIF ARCHS4 Predictions
Set type: genes associated with a disease
Resource: https://amp.pharm.mssm.edu/geneshot/

Genes (200):
ADCY6 MINK1 CNOT12 SAMD4A RANGAP1 SH3GL1 CDC42BPB PLCD3 SH3PXD2A ALDH4A1 NR1D1 HS6ST1 CTNNA1 SACK1G NFE2L1 MAFG ACTN4 PTPN23 PPARD CLDN1 LCE1C ABHD12 EIF4G1 ARHGEF10L LCE2C
PTPRU FAM20C INF2 AKT1S1 CLUH METRNL TJP2 TIMP2 CDC42EP1 SLC39A13 WFDC5 CYFIP1 NIPAL4 NIBAN2 ARHGEF11 CERS3 TESK1 PHLDA3 LAMP1 NDST1 KIFC3 CD63 SDC1 LCE2D COL18A1
FKBP10 ITPKC GAA DSP MAP3K6 PXDC1 LAMB2 PDXK AGAP3 EVC TMEM51 GPC1 KANK1 TRIP10 DAB2IP TTYH3 SLC66A2 CARM1 TMEM214 DVL1 NFIC MLLT1 RNASE1 CUEDC1 CLPTM1
DAG1 RAB11FIP5 PLXNA1 LMNA HR ATRN PLOD1 IFFO2 BOK CASP14 PTK7 ZCCHC14 RHBDF1 ARHGEF17 NRBP2 PLOD3 DNAJB2 GIPC1 ZC3H7B KIF1C SLC27A4 CLTB GRHL3 IER3 MAP4
ARHGAP35 NOMO2 ARHGAP23 EPOP RTKN SLC12A4 DVL3 KRT1 BCAR1 CD81 SPHK1 LYPD3 SH3PXD2B PHLDB1 SCAF1 TMEM184B ALOXE3 TBC1D9B ABCD1 SELENON BCL2L2 RRBP1 EPS8L2 TAOK2 ERF
ZNF358 LRP1 TRIM29 KPLCE JUP CDSN TSPAN4 PERP SPSB1 ZCCHC24 DSC3 CAPNS1 DSC1 APP KRTDAP VWA1 TNS2 MICALL1 SNX33 SQSTM1 SHB EPAS1 SLC9A1 SORBS3 CTIF
NAGLU CD276 ZNF750 AP3D1 SERPINB12 MYO1C LCE2B SLC4A2 NECTIN1 TSPAN9 LRP5 SLC39A7 GJB6 TNS3 ATN1 PTMS HDLBP NOMO1 MEGF8 ARFGAP1 CENPB LZTS2 PLEKHM2 SAMD4B KDELR1
GRINA PCYT2 CHPF ZBTB47 PLXNB2 COL27A1 NUCB1 TMEM63B LAMA5 CTSD CEP170B SEMA6B SASH1 MTSS2 PLXNB1 LSS NCOR2 NECTIN2 MMP14 PC FOXP4 CSNK1E SDF4 ITGB5 SCRIB

Gene set: Cataract congenital dominant non nuclear
